Organism: Homo sapiens
Source: miEAA, NPInter mature

microRNAs (29):
hsa-miR-103a-2-5p hsa-miR-107 hsa-miR-1179 hsa-miR-1265 hsa-miR-1305 hsa-miR-130a-3p hsa-miR-148a-3p hsa-miR-148b-3p hsa-miR-15a-3p hsa-miR-15b-3p hsa-miR-16-1-3p hsa-miR-186-3p hsa-miR-195-3p hsa-miR-2278 hsa-miR-23a-3p hsa-miR-23b-3p hsa-miR-23c hsa-miR-3148 hsa-miR-3159 hsa-miR-410-3p hsa-miR-424-3p hsa-miR-4310 hsa-miR-497-3p hsa-miR-515-3p hsa-miR-519e-3p
hsa-miR-664a-3p hsa-miR-6838-5p hsa-miR-877-3p hsa-miR-892b

microRNA set: AKAP12
